# Brush cell (Tuft cell), Pancreas

Organism: Mus musculus
Source: CellMarker 2.0
Tissue: Pancreas
Condition: normal

Marker genes (2):
- Il25 (interleukin 25): experiment (PMID 34695382)
- Trpm5 (transient receptor potential cation channel, subfamily M, member 5): experiment (PMID 34695382)

Cell Ontology: CL:0002204
Papers: Single-Cell Transcriptomics Reveals a Conserved Metaplasia Program in Pancreatic Injury. Gastroenterology 2021 (PMID 34695382)
